PMC7299312-pgen.1008601.s013.xlsx-Up E2 NUP EndoI Endo IV-Unnamed 8
Homo sapiens, Enrichr library Rummagene signatures

Study: PMC7299312
Set type: gene sets mined from supplementary tables of open-access papers
Resource: https://rummagene.com/

Labelled up (14):
- MGP (matrix Gla protein)
- CXCL12 (C-X-C motif chemokine ligand 12)
- HOXD10 (homeobox D10)
- MX1 (MX dynamin like GTPase 1)
- MBNL2 (muscleblind like splicing regulator 2)
- CCDC74A (coiled-coil domain containing 74A)
- IFITM1 (interferon induced transmembrane protein 1)
- KRT19 (keratin 19)
- MITF (melanocyte inducing transcription factor)
- MX2 (MX dynamin like GTPase 2)
- IFITM3 (interferon induced transmembrane protein 3)
- CCDC74B (coiled-coil domain containing 74B)
- GABRE (gamma-aminobutyric acid type A receptor subunit epsilon)
- SLC40A1 (solute carrier family 40 member 1)
